Organism: Caenorhabditis elegans
Source: WormEnrichr library GO Molecular Function 2018
Set type: genes annotated to a Gene Ontology molecular function

Genes (11):
- B0303.11 (Solute carrier family 12 protein B0303.11)
- egl-2 (Potassium voltage-gated channel protein eag)
- F10E7.9 (Amino acid permease/ SLC12A domain-containing protein)
- kcc-1 (K+/Cl-Cotransporter;Solute carrier family 12 member 6)
- kcc-2 (K+/Cl-Cotransporter)
- kcc-3 (Amino acid permease;Potassium/chloride cotransporter 3)
- kqt-1 (Potassium voltage-gated channel subfamily KQT member 5)
- kqt-3 (Potassium voltage-gated channel subfamily KQT member 1)
- nkcc-1 (Solute carrier family 12 member 1;Solute carrier family 12 member 9)
- sup-9 (Two pore potassium channel protein sup-9)
- T04B8.5 (Solute carrier family 12 member 9)

Gene set: potassium ion transmembrane transporter activity (GO:0015079)
